Organism: Candida albicans SC5314
Source: Gene Ontology annotations
Aspect: cellular component
Evidence codes: IBA biological aspect of ancestor

Genes annotated directly: part of, IBA (6):
CAALFM_CR02380CA, CAALFM_C501410CA, CAALFM_C402950CA, CAALFM_C703980WA, CAALFM_C504550WA, CAALFM_C702470CA

GO term: EMC complex
A transmembrane protein complex located in the endoplasmic reticulum (ER) involved in the insertion of newly synthesized proteins in the membrane of the ER. In S. cerevisiae, it has six members: EMC1, EMC2, AIM27, EMC4, KRE27, and EMC6.
Identifier: GO:0072546
Parent terms: is a membrane protein complex; is a endoplasmic reticulum protein-containing complex; part of endoplasmic reticulum membrane
